Organism: Mus musculus
Source: miEAA, miRPathDB GO Biological process mature

microRNAs (5):
- mmu-miR-3073a-3p
- mmu-miR-3074-1-3p
- mmu-miR-466b-5p
- mmu-miR-466c-5p
- mmu-miR-466o-5p

microRNA set: cellular ion homeostasis
